Organism: Homo sapiens
Source: Enrichr library GlyGen Glycosylated Proteins 2022
Set type: proteins carrying a glycan
Resource: https://www.glygen.org/

Genes (298):
ABCA1, ABCA2, ABCA7, ABHD12, ACE, ACP2, ADAM10, ADAM15, ADAM17, AGRN, ALCAM, AMIGO2, ANO6, APMAP, APOB, APOD, ASAH1, ASPH, ATP1B1, ATP6AP1, ATP6V0E1, ATRN, AZGP1, B3GNT2, BACE1,
BGN, BSCL2, BSG, C2, C3, C4A, C4B, CACNA2D1, CALR, CCDC80, CD109, CD14, CD164, CD24, CD36, CD40LG, CD68, CD74, CD82, CDCP1, CDH5, CELSR1, CELSR2, CEMIP2, CERS2,
CES1, CHPF2, CILP, CLCA2, CLN5, CLPTM1, CLPTM1L, CLU, CNN3, COL12A1, COL1A1, COL1A2, COL3A1, COL5A1, COL5A2, COL6A1, COL6A2, COL6A6, COLGALT1, COMP, CREG1, CRLF1, CRTAP, CTSC, CTSD,
DAG1, DNASE2, DPY19L4, DSC2, EDEM3, EFNA3, EGFR, ELAPOR1, EMC1, EMC10, ENTPD2, ERBB2, ERLIN1, ERLIN2, ERO1A, ERV3-1, F8, FBN1, FGFR1, FKBP10, FKBP9, FN1, FOLR1, FSTL1, GAA,
GALNS, GGH, GLA, GLG1, GNS, GOLM1, GPNMB, GRN, GUSB, GXYLT1, HEXA, HGSNAT, HLA-A, HLA-B, HLA-C, HLA-DRA, HLA-E, HMGCR, HPX, HSP90B1, HSPA13, HYAL4, HYOU1, IDUA, IFI30,
IFNGR1, IGF2R, IGFALS, IGSF8, IGSF9, IL6ST, ITGA1, ITGA2, ITGA6, ITGAM, ITGAV, ITGAX, ITGB1, ITGB3, ITGB5, ITGB6, L1CAM, LAMA2, LAMA4, LAMA5, LAMB1, LAMB2, LAMC1, LAMP1, LAMP2,
LEF1, LGALS3BP, LIPA, LIPJ, LIPK, LMBRD1, LRP1, LRP1B, LRP5, LTBP2, LTF, LUM, MFGE8, MIA3, MOGS, MPZL1, MPZL2, MRC2, MYORG, NAGLU, NCLN, NCSTN, NEMP1, NFASC, NOMO1,
NOMO2, NOMO3, NOP56, NPTN, NUP210, OLFML3, ORM1, ORM2, OS9, OSTM1, P2RX7, P3H1, P3H4, P4HA1, PCDHA12, PCDHB10, PCDHB11, PCDHB14, PCDHB15, PCDHB16, PCDHB2, PCDHB3, PCDHB5, PCDHB8, PCDHB9,
PCYOX1, PDGFB, PGAP6, PIGN, PIGR, PIP, PLBD1, PLCXD3, PLD3, PLG, PLOD1, PLOD2, PLOD3, PLXNB2, PLXNC1, PLXND1, PODXL, POGLUT3, POMT2, PON2, PPP6R3, PPT1, PRCP, PRKCSH, PSAP,
PTGDS, PTGS1, PTGS2, PTK7, PTPRC, PXDN, RHOBTB3, RPN1, RPN2, SARS1, SCARB2, SCGB2A1, SCGB2A2, SCN4A, SEL1L, SEMA4D, SERPINC1, SERPING1, SERPINH1, SIAE, SIPA1L1, SLC12A7, SLC1A5, SLC2A1, SLC39A6,
SLC3A2, SLC44A4, SLC6A14, SOD1, SORL1, SORT1, SPARC, SSR1, SSR2, ST14, STIM1, STT3A, STT3B, SUCO, SULF1, SULF2, SYPL1, TAPBP, TCN1, TF, TFRC, TG, TGFB3, THBS1, THBS2,
THBS3, TIMP1, TLR2, TM2D1, TM2D3, TM9SF3, TMEM106B, TMEM131, TMEM231, TOR1A, TOR1B, TOR2A, TSPAN3, TTC17, TWSG1, TXNDC15, UGGT1, UGT8, UMOD, UPK3BL1, VWF, WNT5A, ZG16B

Set: G70101JE
